Relations of Homo sapiens RC3H2 in MSigDB transcription factor motif sets, through Pathway Commons

RC3H2 has its expression controlled by CEBPA; CEBPB; CEBPD; NF1; PBX1.